negative regulation of extracellular matrix assembly
Pseudomonas aeruginosa PAO1, Gene Ontology annotations

Any process that stops, prevents or reduces the frequency, rate or extent of extracellular matrix assembly.

Identifier: GO:1901202
Synonyms: down regulation of extracellular matrix assembly; down-regulation of extracellular matrix assembly; downregulation of extracellular matrix assembly
Parent terms: is a regulation of extracellular matrix assembly; is a negative regulation of extracellular matrix organization
Regulates: negatively regulates extracellular matrix assembly
Aspect: biological process
Evidence codes: IMP mutant phenotype

Genes annotated directly (1):
- fleQ (transcriptional regulator FleQ): involved in, IMP PMID:18485075
